Pleoconial Myopathies
Homo sapiens, DisGeNET, all sources

UMLS: C0162669
Class: Disease or Syndrome

Score 0.3 or more (9):
IL1A IL1B IL6 MT-TW TNF VDAC1 RRM2B CAMKMT FDX2
